regulation of leukocyte cell-cell adhesion
Danio rerio, Gene Ontology annotations

Any process that modulates the frequency, rate or extent of leukocyte cell-cell adhesion.

Identifier: GO:1903037
Synonyms: regulation of leukocyte adhesion; regulation of leukocyte cell adhesion
Parent terms: is a regulation of cell-cell adhesion
Regulates: regulates leukocyte cell-cell adhesion
Child terms with annotated genes: negative regulation of leukocyte cell-cell adhesion (9); positive regulation of leukocyte cell-cell adhesion (16)
Aspect: biological process
Evidence codes: IEA electronic annotation

Genes annotated directly: involved in, IEA (7):
- bcl6aa (BCL6 transcription repressor aa)
- si:dkey-169i5.4 (si:dkey-169i5.4)
- si:dkey-208m12.2 (si:dkey-208m12.2)
- si:dkey-224b4.5 (si:dkey-224b4.5)
- zgc:123297 (zgc:123297)
- zgc:153911 (zgc:153911)
- zgc:162154 (zgc:162154)

Further genes annotated to more specific terms (25):
mhc2dbb, zmp:0000001006, mhc2dga, zgc:153759, loxl3b, pag1, b2ml, mhc2d8.46a, mhc2dhb, ripor2, arg1, loxl3a, brd4, tnfaip8l2b, ambra1b, mhc2d8.35b2, b2m, ambra1a, mhc2d4b, dock8, mhc2d8.35a1, opa1, tnfaip8l2a, si:dkey-70p6.1, hspa4l
